Organism: Canis lupus familiaris
Source: Gene Ontology annotations
Aspect: biological process
Evidence codes: IEA electronic annotation

Genes annotated directly (2):
- CHCHD2 (coiled-coil-helix-coiled-coil-helix domain containing 2): involved in, IEA
- USP19 (ubiquitin specific peptidase 19): involved in, IEA

Further genes annotated to more specific terms (4):
DDAH1 EGLN1 HYOU1 PINK1

GO term: regulation of cellular response to hypoxia
Any process that modulates the frequency, rate or extent of cellular response to hypoxia.
Identifier: GO:1900037
Synonyms: regulation of cellular response to hypoxic stress; regulation of cellular response to lowered oxygen tension
Parent terms: is a regulation of cellular response to stress
Regulates: regulates cellular response to hypoxia
Child terms with annotated genes: negative regulation of cellular response to hypoxia (4)
